Disease: tendinitis
Species: Xenopus tropicalis
Database: Alliance of Genome Resources disease annotations
Description: Clinical syndrome describing overuse tendon injuries characterized by a combination of PAIN, diffuse or localized swelling, and impaired performance.
Identifier: DOID:971
Synonyms: tendinitides; Tendinopathies; Tendinopathy; Tendinoses; Tendinosis; Tendonitides
Parent terms: is a muscular disease; is a myositis; is a Tendon Injuries
Evidence codes: IEA electronic annotation

Associated genes (5):
- ccn2 (cellular communication network factor 2): marker via orthology, IEA based on Ccn2 (Rno)
- fmod (fibromodulin): marker via orthology, IEA based on Fmod (Rno)
- lrp5 (LDL receptor related protein 5): marker via orthology, IEA based on Lrp5 (Rno)
- mmp1 (matrix metallopeptidase 1): marker via orthology, IEA based on Mmp1 (Rno)
- postn (periostin, osteoblast specific factor): marker via orthology, IEA based on Postn (Rno)
